Decreased Grooming Behavior MP:0001442
Mus musculus, Enrichr library MGI Mammalian Phenotype Level 4 2024

Set type: genes associated with a phenotype
Resource: http://www.informatics.jax.org/

Genes (24):
Adcy3, Adcyap1, Brinp1, Ccdc141, Cckbr, Cdh23, Chrna4, CKMT1A, Cplx2, Crhr2, Ddo, Dlgap4, Drd3, En2, Espn, Gpr88, Gria2, Grn, Ndufs4, Otc, Oxt, Ppt1, Selenop, Tmem160
